Organism: Homo sapiens
Source: Enrichr library Rummagene kinases
Set type: gene sets mined from supplementary tables of open-access papers
Resource: https://rummagene.com/

Genes (344):
AASS, ABCD1, ABCD2, ABCD3, ACAA2, ACACB, ACAD11, ACADL, ACADM, ACADS, ACADVL, ACAT1, ACAT2, ACO2, ACOX1, ACOX2, ACOX3, ACOXL, ACSBG2, ACSL5, ADIPOQ, AGXT, AGXT2, AIFM1, AKT2,
ALDH4A1, ALDH7A1, APAF1, ARG1, ATOX1, ATP5F1A, ATP5F1B, ATP5F1D, ATP5F1E, ATP5F1EP2, ATP5MC1, ATP5MC2, ATP5MC3, ATP5ME, ATP5MF, ATP5MG, ATP5MGL, ATP5PB, ATP5PD, ATP5PF, ATP5PO, AUH, BAD, BAK1, BAX,
BCL2L11, BCS1L, BDH2, BID, CASP2, CASP3, CASP6, CASP7, CASP8, CASP9, CCS, CEP89, COA3, COA4, COA5, COA6, COA7, COX10, COX11, COX14, COX15, COX16, COX17, COX18, COX19,
COX20, COX4I1, COX4I2, COX5A, COX5B, COX6A1, COX6A2, COX6B1, COX6B2, COX6C, COX7A1, COX7A2, COX7A2L, COX7A2P2, COX7B, COX7B2, COX7C, COX8A, COX8C, COXFA4, COXFA4L2, CPT1A, CPT2, CROT, CS,
CYBA, CYBB, CYC1, CYCS, DECR1, DIABLO, DLAT, DLD, DLST, DMAC2L, DNAJC15, ECHDC1, ECHDC2, ECHS1, ECI1, ECI2, EHHADH, ENDOG, ETFA, ETFB, ETFDH, FABP1, FAS, FASLG, FH,
G6PC2, G6PD, GAD1, GCDH, GLUD1, GLUD2, GOT1, GPT2, GPX1, GPX2, GPX3, GPX5, GPX6, GPX7, GPX8, GRHPR, GSR, GSTP1, H6PD, HAAO, HACL1, HADH, HADHA, HADHB, HIBCH,
HKDC1, HSD17B4, HTRA2, IDH1, IDH2, IDH3A, IDH3B, IDH3G, IKBKB, IKBKG, IRS1, IRS2, IVD, LDHAL6A, LDHAL6B, LEP, MCCC2, MDH2, MPC1, MPC2, MT-ATP6, MT-ATP8, MT-CO1, MT-CO2, MT-CO3,
MT-CYB, MT-ND1, MT-ND2, MT-ND3, MT-ND4, MT-ND4L, MT-ND5, MT-ND6, NCF1, NCF1B, NCF1C, NCF2, NCF4, NDUFA1, NDUFA10, NDUFA11, NDUFA12, NDUFA13, NDUFA2, NDUFA3, NDUFA5, NDUFA6, NDUFA7, NDUFA8, NDUFA9,
NDUFAB1, NDUFAF1, NDUFAF2, NDUFAF3, NDUFAF4, NDUFAF5, NDUFAF6, NDUFAF7, NDUFAF8, NDUFB1, NDUFB10, NDUFB11, NDUFB2, NDUFB3, NDUFB4, NDUFB5, NDUFB6, NDUFB7, NDUFB8, NDUFB9, NDUFC1, NDUFC2, NDUFC2-KCTD14, NDUFS1, NDUFS2,
NDUFS3, NDUFS4, NDUFS5, NDUFS6, NDUFS7, NDUFS8, NDUFV1, NDUFV2, NDUFV3, NFKB1, NFKB2, NOX4, NUBPL, NUDT2, OAT, OGDH, OGDHL, OTC, OXA1L, OXCT1, P4HB, PC, PDHA1, PDHA2, PDHB,
PDHX, PDK1, PDK2, PDK3, PDK4, PDP1, PDP2, PDPR, PEX13, PEX2, PEX5, PEX7, PFKFB2, PFKFB3, PFKFB4, PGD, PHYH, PKM, PRDX1, PRDX2, PRDX3, PRDX4, PRDX5, PRDX6, PRPS1,
PRPS1L1, PRPS2, PSAT1, RBKS, REL, RELA, RELB, RFESD, RGN, RPE, RPEL1, RPIA, SCO1, SCO2, SDHA, SDHAF1, SDHAF2, SDHAF3, SDHAF4, SDHB, SDHC, SDHD, SDS, SESN2, SLC25A17,
SLC25A4, SLC27A2, SLC2A1, SLC2A14, SLC2A3, SLC2A4, SLC2A5, SOD1, SOD2, SOD3, SUCLA2, SUCLG1, SUCLG2, SUGCT, SURF1, TACO1, TALDO1, TIMMDC1, TKT, TKTL1, TKTL2, TMEM126B, TNFRSF1A, TP53, TRAP1,
TTC19, TWIST1, TXN, TXN2, TXNRD1, TXNRD2, UQCC1, UQCC2, UQCC3, UQCR10, UQCR11, UQCRB, UQCRC1, UQCRC2, UQCRFS1, UQCRFS1P1, UQCRH, UQCRHL, UQCRQ

Gene set: PMC8007747-41598 2021 86002 MOESM4 ESM.xlsx-Metab ROS Apoptosis NFkB-geneSymbol ROS1
Study: PMC8007747
